Organism: Homo sapiens
Source: DisGeNET, curated associations
Class: Sign or Symptom

Associated genes (9):
- ACHE (acetylcholinesterase (Yt blood group)): score 0.30; CTD; 1 papers
- ADORA2A (adenosine A2a receptor): score 0.30; CTD; 1 papers
- ADRB2 (adrenoceptor beta 2): score 0.30; CTD; 4 papers
- ATP7A (ATPase copper transporting alpha): score 0.30; CTD; 1 papers
- CHRM4 (cholinergic receptor muscarinic 4): score 0.30; CTD; 1 papers
- CYP2D6 (cytochrome P450 family 2 subfamily D member 6 (gene/pseudogene)): score 0.30; CTD; 1 papers
- HTR1A (5-hydroxytryptamine receptor 1A): score 0.30; CTD; 1 papers
- SCN8A (sodium voltage-gated channel alpha subunit 8): score 0.30; CTD; 1 papers
- TRH (thyrotropin releasing hormone): score 0.30; CTD; 2 papers

Disease: Tremor, Limb
UMLS: C0235081
